Transcription factor: ZFP41 (ZFP41 zinc finger protein)
Species: Homo sapiens
Database: ChEA3 tissue library, skin
Content: genes co-expressed with the factor in samples of this tissue

Co-expressed genes (300):
INTS1, MED16, PCNX3, TAOK2, SMG5, EPN1, DDX54, USP20, ATP13A1, LZTS2, SYMPK, MGRN1, SCAF1, ARFGAP1, SIN3B, CCAR2, PPP6R1, ZNF865, SLC38A10, CIZ1, STARD3, GLI4, AKT2, TNRC18, DNM2,
CAPN15, INF2, CIC, FAAP100, TRPC4AP, WIZ, FZR1, RPTOR, ZFAND3, PNPLA6, RHOT2, MTA1, REXO1, UPF1, RAB35, INO80E, NDOR1, STRN4, PPP1R9B, AKT1S1, NELFB, ATXN7L3, TMEM259, PLXNB2, ZNF512B,
RABL6, CDC42BPB, RANBP3, ZBTB45, AP2A1, PKD1P6, TNPO2, HGS, PIEZO1, BTBD2, GALNT2, NCOR2, VPS4A, GGT7, USP19, MED25, ZC3H7B, ANAPC2, MOGS, ZNF646, USP35, ZFTRAF1, HIRA, RAB11FIP3, EML3,
SNAPC4, TBC1D9B, NCLN, HM13, RNF166, GCN1, ZNF579, BAG6, CHMP1A, NUTM2A, SND1, SLC4A2, SH3BP5L, KHSRP, KLC1, FKBP8, PRPF6, DGKZ, MLLT1, PHETA1, ACIN1, LEMD2, TMEM184B, STK11, CARM1,
TELO2, ZC3H18, ZC3H3, PTBP1, PKD1P1, CSNK1G2, PTPN23, HSF1, PRRC2A, RBM42, FBF1, MPRIP, POLRMT, MGAT4B, PPP1R12C, TMEM250, JMJD8, DPH7, TRMT61A, CLPTM1, CNOT3, HCFC1, SEC16A, SBF1, SUPT6H,
RANGAP1, GTF3C1, NEURL4, GRK6, VARS1, DLST, BRF1, PRKCSH, ZNF777, RALY, WDR6, RCC1L, AP2A2, NUCB1, ATXN2L, CHPF2, CORO1B, GPR137, FBXL19, RAVER1, MBD3, BCAR1, PELI3, RP11-603B24.2, ARHGDIA,
MAF1, NACC1, MBOAT7, DLG4, SAMD1, SH2B1, SEPTIN9, RP11-958N24.1, GNB2, ZFPM1, SLC75A1, TMEM129, ZER1, RNF40, SPATA25, LLGL1, MAP7D1, SF3A2, SRC, TRRAP, LRFN4, ARHGEF2, TAF6L, FBXO41, YKT6,
FLNA, PFKL, TLE5, SCYL1, OGFR, INPPL1, OTUD5, ZNF598, SLC12A4, SDF4, MAPKAPK2, CALM3, CHERP, ZNF653, ERGIC1, MEPCE, TPRN, SAMD4B, SART1, MEGF8, CACTIN, TP53TG5, IKBKG, RP11-1166P10.1, PNPLA2,
PPP1R16A, TFE3, RTEL1-TNFRSF6B, NCDN, GBF1, CTC-281F24.5, SUGP2, MIB2, TSSK6, VAC14, ANKRD52, SIX5, BAHD1, SF1, SMARCA4, PHRF1, UBE2J2, EVI5L, RRBP1, IRF2BP1, CANT1, PIP5K1C, DHX34, CUEDC1, SLC52A2,
FAM234A, HNRNPUL2-BSCL2, NDST1, GNA11, USP5, TBKBP1, MED15, TRAF7, U2AF2, KMT2B, LMF2, ABCA2, ABL1, DCAF15, MGAT1, MUS81, SLC26A1, PKD1, DAPK3, HSFX1, GAK, KLC2, STK11IP, ABHD8, SCRIB,
SKIC2, GANAB, SUN2, GFER, MZF1, SKI, PHETA2, GATAD2A, E2F4, ZNF205, ZNF316, POLR2A, MAP1S, NCKAP5L, PTGES2, PACS1, HMGXB3, SCAP, EIF4G1, RIC8A, UBTF, GNAI2, PPP5C, SENP3, MAST2,
BCL9L, ADCY6, PELP1, ATN1, PLCG1, SREBF1, OBSL1, WDTC1, ATAD3A, CDK16, BLTP2, CDC37, MIGA2, SZRD1, RPUSD1, CASKIN2, TUBGCP2, EXOC7, UBA1, AP3D1, NSMF, NOP9, LTBP3, CDIPT, RRP9
